# Enterovirus D protein VP0

Organism: Homo sapiens
Source: Enrichr library Virus-Host PPI P-HIPSTer 2020
Set type: human proteins that interact, or are predicted to interact, with a virus or viral protein
Resource: http://phipster.org/

Genes (29):
- CD46 (CD46 molecule)
- CD55 (CD55 molecule (Cromer blood group))
- YWHAH (tyrosine 3-monooxygenase/tryptophan 5-monooxygenase activation protein eta)
- SEZ6L2 (seizure related 6 homolog like 2)
- APP (amyloid beta precursor protein)
- SELP (selectin P)
- YWHAZ (tyrosine 3-monooxygenase/tryptophan 5-monooxygenase activation protein zeta)
- STAT3 (signal transducer and activator of transcription 3)
- YWHAG (tyrosine 3-monooxygenase/tryptophan 5-monooxygenase activation protein gamma)
- SEZ6L (seizure related 6 homolog like)
- ELAVL1 (ELAV like RNA binding protein 1)
- FN1 (fibronectin 1)
- VCAM1 (vascular cell adhesion molecule 1)
- C1S (complement C1s)
- C4BPA (complement component 4 binding protein alpha)
- CSMD3 (CUB and Sushi multiple domains 3)
- BAG3 (BAG cochaperone 3)
- YWHAE (tyrosine 3-monooxygenase/tryptophan 5-monooxygenase activation protein epsilon)
- GRB2 (growth factor receptor bound protein 2)
- SUSD4 (sushi domain containing 4)
- ATM (ATM serine/threonine kinase)
- SRC (SRC proto-oncogene, non-receptor tyrosine kinase)
- BRCA1 (BRCA1 DNA repair associated)
- YWHAQ (tyrosine 3-monooxygenase/tryptophan 5-monooxygenase activation protein theta)
- NPM1 (nucleophosmin 1)
- STAT1 (signal transducer and activator of transcription 1)
- CD8A (CD8 subunit alpha)
- C2 (complement C2)
- YWHAB (tyrosine 3-monooxygenase/tryptophan 5-monooxygenase activation protein beta)
